Organism: Homo sapiens
Source: Harmonizome dataset Pathway Commons Protein-Protein Interactions
Set type: interacting protein
Association: protein-protein associations from low-throughput or high-throughput protein-protein interaction data
Measurement: association by data aggregation

Genes (1054):
AASDHPPT ABI1 ABLIM1 ABR ACADVL ACAP2 ACBD5 ACOT11 ACP1 ACSF2 ACSL3 ACSL5 ACTB ACTN4 ADAM10 ADAP1 ADD1 ADD3 ADRM1 AFDN AGAP3 AGK AGPS AHCYL2 AHNAK
AIDA AIP AKAP11 AKT1 AKT1S1 AKT2 ALDH1B1 ALKBH2 AMPD2 ANAPC7 ANKFY1 ANKRD11 ANKRD17 ANXA1 ANXA11 ANXA2 ANXA3 ANXA4 ANXA5 ANXA6 ANXA7 ANXA9 AP1B1 AP1G1 AP1M2
AP1S1 AP2A1 AP2A2 AP2B1 AP2M1 AP3B1 AP3D1 AP3M1 AP3S1 APPL2 ARAF ARAP1 ARAP3 ARCN1 ARF1 ARF3 ARF4 ARF5 ARF6 ARFGEF1 ARFGEF2 ARFRP1 ARHGAP1 ARHGAP17 ARHGAP18
ARHGAP35 ARHGAP8 ARHGEF1 ARHGEF10L ARHGEF2 ARHGEF26 ARL1 ARL15 ARL2 ARL5A ARL6IP1 ARL8A ARL8B ASAH1 ASPSCR1 ATG3 ATG5 ATG7 ATM ATP1A1 ATP6V0C ATP6V0D1 ATP6V1A ATP6V1B2 ATP6V1C1
ATP6V1C2 ATP6V1D ATP6V1E1 ATP6V1G1 ATP6V1H ATR AURKB B3GAT3 BAD BAIAP2 BAZ1A BAZ1B BCAP29 BCAP31 BCAR1 BCCIP BET1 BIN1 BLOC1S1 BLOC1S2 BLOC1S4 BLOC1S5 BLOC1S6 BLTP3B BNIP1
BRAF BZW1 BZW2 C11orf58 C1QBP CAB39 CACYBP CADPS2 CALM1 CALR CAMKK1 CANX CAPZA1 CAPZB CASK CBL CCDC50 CCDC6 CCND1 CD9 CDC23 CDC25C CDC42 CDC42BPB CDC42BPG
CDC42EP1 CDC42SE2 CDC5L CDH1 CDIPT CDK1 CDK11A CDK16 CDK17 CDK18 CDK4 CDK5 CDK5RAP2 CDKN1A CENPV CEP170 CEP170B CEP250 CEP57 CEP72 CFL1 CGN CHD3 CHD4 CHEK1
CHMP1A CHMP1B CHMP2A CHMP4B CHMP5 CHMP6 CHP1 CIB1 CISD2 CKAP5 CLASP1 CLASP2 CLCN7 CLIC1 CLN5 CLPB CLTA CLTC CNN2 CNN3 CNOT9 CNPY3 COG3 COG4 COG5
COMMD3 COPA COPB1 COPB2 COPE COPG1 COPZ1 CPLX1 CPNE1 CPNE3 CPT1A CRTC1 CRTC2 CRTC3 CSE1L CSNK1A1 CSNK1D CSNK2A1 CSNK2A2 CSNK2B CTNNB1 CTNND1 CTSA CTTN CUL2
CUL3 CUX1 CWC15 CYFIP1 CYFIP2 CYLD CYTH1 CYTH2 CYTH3 DCAF7 DCTN2 DCTN3 DDX24 DDX56 DDX6 DENND1A DENND4A DENND4C DEPDC7 DGKK DGKQ DIAPH1 DIDO1 DMTN DMWD
DNAJC9 DNM1L DNM2 DNMBP DNPEP DOCK1 DOCK11 DOCK5 DOCK6 DOP1B DRG1 DST DSTN DTNBP1 DTYMK DUSP23 DUSP3 DYNC1H1 DYNC1I2 DYNC1LI1 DYNC1LI2 DYNLL1 DYNLRB1 ECPAS ECSIT
EDC3 EGFR EHD1 EHD4 EIF2B1 EIF2B2 EIF2B3 EIF2B4 EIF2B5 EIF2D EIF4E2 ELMO3 EP400 EPB41L2 EPB41L3 EPB41L5 EPCAM EPHA2 EPHB2 EPS8 EPS8L2 EPS8L3 ERAP1 ERBB3 ERBIN
ERGIC1 ERGIC2 ERGIC3 ERLIN1 ERLIN2 ESYT1 ETHE1 EXO1 EXOC1 EXOC2 EXOC3 EXOC4 EXOC5 EXOC6 EXOC7 EXOC8 EXPH5 FAM53C FANCI FAR2 FARSB FASN FDFT1 FERMT1 FGD3
FGD4 FIG4 FLII FLNB FLOT1 FNBP1L FNTA FOXO3 FRMPD3 FTO G3BP1 G6PD GAA GADD45GIP1 GALC GAPDH GAPVD1 GARRE1 GBA1 GBF1 GCN1 GDI2 GFM1 GFM2 GIGYF1
GIGYF2 GLYR1 GM2A GNA11 GNAI1 GNAI2 GNAI3 GNAQ GNAS GNB1 GNPAT GOLGA7 GOLIM4 GOLPH3 GOLPH3L GOLT1B GOPC GOSR1 GOSR2 GPATCH4 GPHN GPN3 GPRC5A GRB2 GRIP1
GRIPAP1 GRTP1 GSK3B GTPBP1 GYS1 HADHA HADHB HAUS1 HAUS3 HAX1 HCFC1 HDAC4 HDAC5 HDAC7 HGS HIP1 HIP1R HLA-A HLA-B HLA-C HLA-H HOOK1 HOOK2 HOXB9 HOXC9
HSD17B4 HSDL2 HSPA1B HSPA8 HTT ILK ILKAP IPCEF1 IQGAP1 IQGAP2 IQGAP3 IRF9 IRS2 IRS4 IST1 ITGA6 ITGB1 ITGB4 ITPK1 JAK1 KATNIP KHDRBS1 KIAA0930 KIAA1671 KIF11
KIF1A KIF1B KIF1C KIF20B KIF23 KIF2A KIF4A KIF5B KIFC1 KLC1 KLC2 KLC3 KLC4 KNTC1 KPNB1 KRAS KSR1 LAMP1 LAMP2 LAMTOR3 LAMTOR5 LANCL1 LARP1 LARP7 LBR
LDHA LEMD3 LGALS3 LGALS4 LGMN LGR5 LIMA1 LIN7C LLGL2 LMO7 LRBA LRCH4 LRP10 LRPPRC LRRC1 LRRC59 LSG1 LSR LUZP1 LYN MAD2L1 MAP1S MAP2K1 MAP2K2 MAP2K3
MAP2K4 MAP3K2 MAPK1 MAPK13 MAPK14 MAPK3 MAPK7 MAPK8 MAPK8IP3 MAPKAPK2 MAPKAPK3 MAPRE1 MARCKSL1 MARK1 MARK2 MARK3 MAST2 MAST3 MCM2 MEPCE MICU1 MOB1B MON2 MORC3 MOSPD2
MRPL15 MRPL41 MRPL44 MRPL58 MRPL9 MRPS11 MRPS16 MRPS21 MRPS31 MTMR12 MTOR MTREX MVB12A MVP MX1 MYH14 MYH9 MYO18A MYO1E MYO6 MYO7B MYOF NAA15 NAAA NACA
NADK NAGLU NAPA NAPG NAV1 NCAPG NCKAP1 NCKIPSD NCSTN NDUFA8 NEDD1 NEK6 NEK9 NELFA NELFB NEU1 NF1 NF2 NFAT5 NIBAN2 NIPSNAP1 NIPSNAP2 NKIRAS2 NRAS NRBP1
NRDC NSDHL NSF NSMCE3 NTPCR NUDC NUDT4 NUP188 NUP50 NUP93 OSBP OSBPL10 OSBPL11 OSBPL3 OSBPL8 OXSR1 PACSIN2 PAK4 PARD3 PARK7 PARP1 PARP8 PCTP PCYOX1 PDCD2L
PDCD4 PDCD6 PDCD6IP PDS5A PDS5B PDZD11 PDZD8 PEX5 PFKFB2 PFKL PFKP PGAM1 PGAM5 PHB1 PHB2 PHGDH PHLDA2 PHLDA3 PHLDB1 PHLDB2 PI4KB PICK1 PIGS PIK3C2A PIK3C2B
PIK3R1 PIK3R4 PIN1 PITPNA PITPNB PITPNM1 PKM PKN2 PKP2 PLA2G4A PLA2G4B PLEC PLEK2 PLEKHA1 PLEKHA2 PLEKHA5 PLEKHA7 PLEKHF2 PLEKHG3 PLEKHH1 PLIN3 PLLP PLS1 PLS3 PMF1
POLD1 POLR2G POTEE PPFIA1 PPFIBP1 PPM1A PPM1B PPM1G PPM1H PPP1CA PPP1CB PPP1R7 PPP1R9B PPP2CA PPP2R1B PPP2R2A PPP2R2C PPP2R2D PPP2R5D PPP4R3A PPP5C PPT1 PRAF2 PRKAA1 PRKAB1
PRKAG1 PRKAR2A PRKCD PRKCI PRKDC PRPF31 PSAP PSEN1 PSME3IP1 PTGES2 PTK2 PTK2B PTP4A1 PTPN1 PTPN13 PTPN14 PTPN6 PTPN9 PUM1 R3HDM1 R3HDM2 RAB10 RAB11A RAB11B RAB11FIP1
RAB11FIP2 RAB13 RAB14 RAB17 RAB18 RAB19 RAB1A RAB1B RAB20 RAB21 RAB23 RAB25 RAB2A RAB33B RAB35 RAB3GAP1 RAB3GAP2 RAB43 RAB5A RAB5B RAB5C RAB6A RAB7A RAB8A RAB9A
RABAC1 RABEP1 RABL2A RABL3 RABL6 RAC1 RAC2 RACGAP1 RACK1 RAD54L2 RAF1 RALA RALB RALGPS2 RAN RANBP1 RANBP17 RANGAP1 RAP1A RAP1GDS1 RAP2B RAPGEF4 RAPGEF6 RASAL2 RASL11A
RASSF8 RB1 RBM12 RBX1 REEP1 REEP4 REPS1 RESF1 RHEB RHOA RHOF RHOG RHOT1 RHOT2 RIC8A RICTOR RIF1 RIMS1 RIN1 RINT1 RMND1 RNF138 RNH1 ROCK1 ROR1
RPL3 RPN1 RPN2 RPS6KA1 RPS6KA3 RPS6KA4 RPS6KA5 RRAS RRAS2 RRBP1 RSF1 RSU1 RTKN RTN3 RUFY1 SACK1B SACM1L SAMD4A SAMD4B SAR1A SARNP SART1 SCAMP1 SCAMP2 SCAMP3
SCAMP4 SCARB2 SCCPDH SCFD1 SCFD2 SCP2 SCRIB SCYL1 SDE2 SDF4 SEC22B SEC23A SEC31A SEC61A1 SEC61B SEC61G SEL1L SELENBP1 SEPTIN10 SEPTIN11 SEPTIN14 SEPTIN2 SEPTIN7 SEPTIN8 SEPTIN9
SFT2D2 SFT2D3 SFXN1 SGK3 SGPL1 SH2D3A SH3BP1 SH3GL2 SH3GLB1 SH3GLB2 SH3PXD2A SH3RF1 SH3RF3 SHB SHD SHKBP1 SHROOM2 SHROOM3 SIGMAR1 SIPA1L3 SKP1 SLC25A1 SLC25A24 SLC25A3 SLC25A33
SLC25A5 SLC25A6 SLC2A4 SLC30A9 SLC5A3 SLX1B SLX4 SMAD2 SMAD4 SMC1A SMC2 SMC3 SMC4 SNAP23 SNAP29 SNAPIN SNF8 SNPH SNTB2 SNX1 SNX12 SNX13 SNX14 SNX15 SNX17
SNX2 SNX27 SNX3 SNX4 SNX5 SNX6 SNX7 SNX8 SNX9 SORBS1 SORBS2 SPC25 SPECC1L SPTAN1 SPTBN1 SQOR SRGAP2 SRP54 SRP72 SRP9 SRPK1 SSRP1 STAG1 STAM STAMBPL1
STARD10 STARD5 STARD7 STAT1 STAT3 STAT5A STAT5B STAT6 STEAP3 STK3 STK38 STK39 STOML2 STX12 STX16 STX17 STX18 STX3 STX4 STX5 STX7 STXBP2 STXBP3 STXBP5 SWAP70
SYK SYNE2 SYNJ2BP TAGLN2 TANC2 TAOK1 TAOK3 TAP1 TAP2 TASOR TBC1D1 TBC1D10B TBC1D15 TBC1D17 TBC1D2 TBC1D22A TBC1D22B TBC1D5 TBC1D9B TCOF1 TEC TELO2 TET2 TFRC TGFBRAP1
TIAM1 TJP1 TJP2 TK1 TLE3 TLN1 TLN2 TM9SF1 TMED1 TMED10 TMEM109 TMEM33 TMOD2 TMOD3 TNFAIP8 TNK1 TOM1 TOPBP1 TP53 TP53BP2 TPD52 TPD52L1 TPD52L2 TPM3 TPX2
TRAPPC3 TRAPPC4 TRAPPC5 TRIM21 TRIM24 TRIM28 TRIM32 TRIP11 TRRAP TSC1 TSC2 TSEN2 TSG101 TSPAN8 TTC19 TTC28 TTC39B TTI1 TTLL12 TUBGCP2 TXLNA TXLNG U2SURP UBA5 UBC
UBE2N UBE2O UBR5 UCHL3 UCK2 UHRF1 ULK3 UNC93B1 URGCP USE1 USH1C USO1 USP54 USP8 USP9X VAC14 VAMP3 VAMP7 VAMP8 VAPA VAPB VASP VAV2 VIPAS39 VPS11
VPS16 VPS18 VPS25 VPS26A VPS28 VPS29 VPS33A VPS33B VPS35 VPS36 VPS37B VPS39 VPS45 VPS4A VPS4B VPS51 VPS52 VRK1 VSNL1 VTA1 VTI1A WASF2 WASH2P WASHC2A WASHC4
WASHC5 WASL WDFY1 WDFY3 WDR77 WLS WNK1 XPO1 XPO4 XPO7 XPOT YIF1A YKT6 YWHAB YWHAE YWHAG YWHAH YWHAQ YWHAZ ZC3H15 ZCCHC8 ZFP36L2 ZFPL1 ZFYVE1 ZMIZ1
ZNF282 ZW10 ZWILCH ZWINT

Set: TBC1D4
TBC1 domain family, member 4.  (NCBI Entrez Gene Database, 9882)
Link: http://www.ncbi.nlm.nih.gov/gene/9882
